Organism: Homo sapiens
Source: Harmonizome dataset HMDB Metabolites of Enzymes
Set type: metabolite
Association: protein-metabolite associations by manual literature curation
Measurement: association by literature curation

Genes (34):
MOGAT2, APOB, CES1, PNLIPRP1, LIPG, LIPF, CPT2, CD36, P4HB, PNLIPRP2, DGAT2, CPT1A, APOA1, MOGAT3, PLB1, PNPLA3, APOA5, LIPC, CETP, MTTP, SLC27A1, LIPE, DGAT1, APOA4, PNLIP,
APOE, LPL, APOC3, MOGAT1, PNPLA4, CPT1B, LIPA, CEL, MGLL

Gene set: TG(22:2(13Z,16Z)/18:3(6Z,9Z,12Z)/18:4(6Z,9Z,12Z,15Z))
Link: http://www.hmdb.ca/metabolites/HMDB54505
